# GTPase regulator activity

Organism: Candida parapsilosis CDC317
Source: Gene Ontology annotations
Aspect: molecular function
Evidence codes: IEA electronic annotation

Binds to and modulates the activity of a GTPase.

Genes annotated directly (3):
- CPAR2_504120 (uncharacterized protein): enables, IEA
- CPAR2_802540 (ribosome dissociation factor): enables, IEA
- ERF1 (translation termination factor eRF1): enables, IEA

Further genes annotated to more specific terms (17):
BEM2, CPAR2_103020, CPAR2_106790, CPAR2_108820, CPAR2_205510, CPAR2_406200, CPAR2_700290, CPAR2_700300, CPAR2_808940, DCK1, GDI1, LTE1, NPR2, PFY1, SEC12, TSC2, YRB1

Identifier: GO:0030695
Parent terms: is a nucleoside-triphosphatase regulator activity
Child terms with annotated genes: guanyl-nucleotide exchange factor activity (6); GDP-dissociation inhibitor activity (5); GTPase activator activity (6)
